microRNA set: LOC150381
Species: Homo sapiens
Database: miEAA, NPInter mature

microRNAs (1):
hsa-miR-106a-3p
